autosomal dominant hypocalcemia
Homo sapiens, DISEASES (Jensen lab), knowledge channel; confidence from 1 to 5

A metal metabolism disorder characterized by autosomal dominant inheritance of variable degrees of hypocalcemia with normal to low levels of parathyroid hormone.

Identifier: DOID:0090109
Synonyms: HYPOC
Parent terms: is a autosomal dominant disease; is a metal metabolism disorder; is a Hypocalcemia

Genes annotated directly (2):
- CASR (calcium sensing receptor): confidence 5, MedlinePlus
- GNA11 (G protein subunit alpha 11): confidence 5, MedlinePlus
